Organism: Candida tropicalis MYA-3404
Source: Gene Ontology annotations
Aspect: biological process
Evidence codes: IEA electronic annotation

Genes annotated directly: acts upstream of or within, IEA (48):
HDA1, RPD3, HAP2, KAR3, NCE103, OFI1, CTRG_03419, HAT1, CZF1, WH11, PHO23, WOR4, VPS21, SFU1, WOR3, RPD31, RAD51, EFH1, WOR2, CTRG_05786, HBR1, SET3, NGS1, CUP9, RAS1,
CYR1, SET1, PEP7, HST1, SIR2, NDT80, RBF1, CTRG_05638, RAD52, NAT4, PHO15, WOR1, UBI4, PEP12, MYO5, FLO8, HOS2, GAL4, CTRG_02784, CPH1, HST2, RTT109, GZF3

GO term: phenotypic switching
A reversible switch of a cell from one cell type or form to another, at a frequency above the expected frequency for somatic mutations. Phenotypic switching involves changes in cell morphology and altered gene expression patterns. For example, Candida albicans switches from white cells to opaque cells for sexual mating. Phenotypic switching also occurs in multicellular organisms; smooth muscle cells (SMCs) exhibit phenotypic transitions to allow rapid adaption to fluctuating environmental cues.
Identifier: GO:0036166
Parent terms: is a cellular process
Child terms with annotated genes: establishment or maintenance of cell type involved in phenotypic switching (1)
